# BL3961 (PES1)

Organism: Homo sapiens
Source: Harmonizome dataset NURSA Protein Complexes
Set type: protein complex
Association: protein-protein complex associations by identification of protein in complex recovered using IP-MS
Measurement: protein complex by immuno-precipitation followed by mass spectrometry

Genes (412):
ACACA, ACTB, ACTC1, ACTG1, ACTG2, ACTL6A, ADAR, AHNAK, AIP, ALDH7A1, ANLN, ANXA2, API5, ARHGAP1, ARHGEF2, ATR, ATXN10, ATXN2L, BYSL, CAD, CAMSAP1, CAND1, CAPG, CAPRIN1, CCAR1,
CCAR2, CCT2, CCT3, CCT4, CCT5, CCT6A, CCT7, CCT8, CDC5L, CELF1, CEP170, CHD4, CHD8, CHERP, CKAP5, CLASP1, CLASP2, CLINT1, CLTC, CNOT1, CNOT2, CNOT9, COPS4, COPZ1, CPSF7,
CSE1L, CSTA, DCD, DDB1, DDX17, DDX18, DDX19A, DDX21, DDX23, DDX39A, DDX3X, DDX3Y, DDX41, DDX46, DDX5, DDX50, DDX52, DDX6, DHX15, DHX9, DIAPH1, DIAPH3, DNAH12, DNM1L, DNM2,
DRG1, DSP, DST, DYNC1H1, EBNA1BP2, ECPAS, ECT2, EEF1A1, EEF1A2, EEF1D, EEF1G, EFTUD2, EIF2S1, EIF3F, EIF4A1, EIF4A2, EIF4A3, EIF4G1, EIF4G3, ELAVL1, EPRS1, EWSR1, EXOSC10, EXOSC8, FAF1,
FAM120A, FASN, FEN1, FHL3, FIP1L1, FKBP15, FNBP4, FUS, FUT9, G3BP1, G3BP2, GAPVD1, GATAD2A, GATAD2B, GCN1, GEMIN5, GET3, GIGYF1, GLRX3, GOLGA4, GRB10, GTF2I, GTF3C1, H1-1, H1-3,
H2BC10, HCFC1, HDLBP, HEATR5A, HLTF, HNRNPA0, HNRNPA1, HNRNPA2B1, HNRNPA3, HNRNPAB, HNRNPD, HNRNPF, HNRNPH1, HNRNPH2, HNRNPH3, HNRNPK, HNRNPL, HNRNPLL, HNRNPM, HNRNPR, HNRNPU, HRNR, HSP90AA1, HSP90AB1, HSP90B1,
HSPA1B, HSPA1L, HSPA2, HSPA5, HSPA6, HSPA8, HSPB1, HSPBAP1, HTT, HUWE1, ILF2, ILF3, INTS1, IPO5, IQGAP1, IRF2BP2, KHDRBS1, KIF11, KIF23, KIF2C, KPNA1, KPNB1, LARP1, LMNA, LSM12,
LTK, LUC7L, LUC7L2, LYAR, MAD1L1, MAGED2, MAP2K1, MAP2K2, MAP2K7, MAP7, MATR3, MOB1A, MPHOSPH9, MRE11, MSH2, MSH6, MTA2, MTCL1, MTREX, MYH9, NDRG1, NELFCD, NFIL3, NIBAN2, NONO,
NPM1, NUCLEOLIN, NUDC, NUDT21, NUDT5, NUFIP2, NUMA1, NUP153, NUP93, NUP98, OSBPL3, PABPC1, PABPC1L, PABPC3, PABPC4, PABPC4L, PARP1, PATL1, PAXIP1, PCBP1, PCBP2, PCBP3, PCNX2, PDS5A, PFKP,
PHGDH, PIBF1, PLA2G4A, PLOD3, POLDIP3, POLR1A, PPAT, PRKAR2A, PRPF19, PRPF8, PRRC2A, PRRC2C, PSPC1, PTBP1, PUF60, PUM1, PWP2, RAB3GAP2, RACGAP1, RAD50, RANGAP1, RARS1, RAVER1, RBBP7, RBM10,
RBM14, RBM17, RBM25, RBM27, RBM39, RBM4, RBM6, RBMX, RBMXL1, RCN1, RFC2, RFC3, RFC4, RFC5, RIF1, RPA1, RPA2, RPL10, RPL10A, RPL11, RPL12, RPL13, RPL13A, RPL14, RPL15,
RPL17P39, RPL18, RPL18A, RPL18P4, RPL19, RPL21, RPL22, RPL23A, RPL24, RPL26, RPL26L1, RPL27, RPL27A, RPL28, RPL29, RPL3, RPL31, RPL34, RPL35, RPL3L, RPL4, RPL5, RPL6, RPL7, RPL7A,
RPL8, RPL9, RPLP0, RPLP1, RPLP2, RPRD2, RPS11, RPS13, RPS14, RPS15, RPS16, RPS17, RPS18, RPS19, RPS2, RPS23, RPS24, RPS25, RPS27A, RPS3, RPS3A, RPS4X, RPS4Y1, RPS5, RPS6,
RPS7, RPS8, RPS9, RPSA, RUVBL1, RUVBL2, RXRA, RXRB, SAR1A, SCAF11, SCAF4, SCML2, SDE2, SEC16A, SEPTIN2, SEPTIN7, SEPTIN8, SEPTIN9, SERBP1, SF1, SF3A1, SF3B1, SF3B3, SF3B4, SFPQ,
SHC1, SMARCA4, SMARCAD1, SMARCC2, SMC2, SMC3, SMC4, SMN1, SNRNP200, SNRNP70, SNRPA1, SNRPB2, SPDL1, SPTBN1, SRP14, SRPK1, SYMPK, SYNCRIP, SYNM, TAF15, TANC1, TANC2, TARDBP, TCOF1, TFAP2A,
TFAP2D, TJP1, TLN1, TMPO, TOP2A, TOP2B, TRIP13, TUBA1B, TUBA1C, TUBA3E, TUBA4A, TUBB, TUBB2A, TUBB4B, TUBB6, TUBB7P, TUBG2, U2AF1, U2AF2, U2SURP, UBA52, USP10, VIM, WDR36, WDR5,
WDR82, WRNIP1, XPO1, XRCC6, XRN2, YBX1, YBX3, YKT6, YLPM1, ZC3HAV1, ZFR, ZNF326
